# wnk4

Organism: Homo sapiens
Source: Harmonizome dataset GeneRIF Biological Term Annotations
Set type: biological term
Association: gene-biological term associations from literature-supported statements describing functions of genes
Measurement: association by literature curation

WNK lysine deficient protein kinase 4. This gene encodes a member of the WNK family of serine-threonine protein kinases. The kinase is part of the tight junction complex in kidney cells, and regulates the balance between NaCl reabsorption and K(+) secretion. The kinase regulates the activities of several types of ion channels, cotransporters, and exchangers involved in electrolyte flux in epithelial cells. Mutations in this gene result in pseudohypoaldosteronism type IIB.[provided by RefSeq, Sep 2009] (NCBI Entrez Gene Database, 65266)

Genes (22):
- CFTR (CF transmembrane conductance regulator)
- CHRM3 (cholinergic receptor muscarinic 3)
- CUL3 (cullin 3)
- JUN (Jun proto-oncogene, AP-1 transcription factor subunit)
- KCNJ1 (potassium inwardly rectifying channel subfamily J member 1)
- KCNMA1 (potassium calcium-activated channel subfamily M alpha 1)
- KLHL2 (kelch like family member 2)
- KLHL3 (kelch like family member 3)
- NEDD4L (NEDD4 like E3 ubiquitin protein ligase)
- NEWENTRY
- NHERF2 (NHERF family PDZ scaffold protein 2)
- SCNN1A (sodium channel epithelial 1 subunit alpha)
- SCNN1B (sodium channel epithelial 1 subunit beta)
- SCNN1G (sodium channel epithelial 1 subunit gamma)
- SGK1 (serum/glucocorticoid regulated kinase 1)
- SLC12A3 (solute carrier family 12 member 3)
- SORT1 (sortilin 1)
- SYK (spleen associated tyrosine kinase)
- TRPV5 (transient receptor potential cation channel subfamily V member 5)
- WNK1 (WNK lysine deficient protein kinase 1)
- WNK3 (WNK lysine deficient protein kinase 3)
- WNK4 (WNK lysine deficient protein kinase 4)
